# negative regulation of ephrin receptor signaling pathway (GO:1901188)

Organism: Homo sapiens
Source: miEAA, GO Annotations mature

microRNAs (1):
hsa-miR-519d-3p
